GO term: oxidized purine DNA binding
Species: Gallus gallus
Database: Gene Ontology annotations
Description: Binding to a DNA region containing an oxidized purine residue.
Identifier: GO:0032357
Synonyms: oxidised purine DNA binding; oxidized purine base DNA binding; oxidized purine nucleobase DNA binding
Parent terms: is a oxidized DNA binding
Child terms with annotated genes: 8-hydroxy-2'-deoxyguanosine DNA binding (3)
Aspect: molecular function
Evidence codes: IBA biological aspect of ancestor; IEA electronic annotation

Genes annotated directly (5):
- LOC101748706 (ATP-dependent DNA helicase Q4-like): enables, IEA
- MSH2 (mutS homolog 2): contributes to, IEA
- MSH6 (mutS homolog 6): contributes to, IEA
- MUTYH (mutY DNA glycosylase): enables, IBA
- OGG1 (8-oxoguanine DNA glycosylase): enables, IEA

Further genes annotated to more specific terms (3):
- BLM (Bloom syndrome RecQ like helicase)
- POT1 (protection of telomeres 1)
- WRN (Werner syndrome RecQ like helicase)
